Factor: Mbd3 (methyl-CpG binding domain protein 3)
Species: Mus musculus
Database: ChIP-Atlas target genes
Method: ChIP-seq peaks within 1 kb of the transcription start site, averaged over public experiments; at most 1,000 genes are listed

Genes ranked by mean peak score (1000):
Esco1, Ctcf, Itpk1, Ezh2, Rps29, Sec24b, Synj1, Foxk2, Fasn, Zfat, Map4, Sspn, Bsn, Dazap1, Kmt2a, Brd3os, Slc39a13, Calu, Pts, Oasl1, E2f5, Asmt, Ccdc107, Txnrd2, Comt,
Pdp1, Mindy2, Iffo2, Taok3, Anks3, Dnaaf8, Ypel1, Cblb, Evi5l, Smim14, Flad1, Noc2l, Tmem126b, Sp2, Keap1, Rab33b, Rsad1, Fbxl19, Snx11, Rfx7, Tomm40, Entpd7, Slc25a51, Tex2, Cdk13,
Tom1l2, Drc3, Vps26c, Cdk5r1, Cetn4, Bbs12, Sqle, Parp2, Rab5b, Naxd, G3bp1, Ccny, 2900026A02Rik, Bend3, Rnf5, Vdac1, Shq1, Opn3, Chd8, Stox2, Scaf1, Abhd2, Ube2f, Pcbp2, Mfap3l,
Usp8, Pogz, Prkaca, Cdk8, Abtb1, Stmn1, Myl6b, Nt5c3b, Klhl10, Cxxc1, Mex3a, Yeats2, Vrk1, Pabpc1, Kdelr2, Rusc2, Tsc22d1, Nlk, Osbp, Bacc1, Gnpnat1, Fubp3, Zbtb12, Fam193a, Frg2f1,
Foxj3, Washc4, Gng10, Kdm7a, Qki, Fra10ac1, Dnajc11, Cebpzos, Ssbp4, Ctnna3, Cox5a, Aph1a, Wbp4, Elf1, Gm5165, Enpp4, Pgbd5, Tmem129, Tacc3, Smc2, Nkiras2, Klf15, Hint2, Colgalt1, Tmem161b,
Tmcc1, Pkm, Map3k14, Brk1, Khsrp, Spsb3, Nubp2, Rfx4, Tuba1b, Letm1, Ehd3, Eif4h, Cep68, Zfp568, Sypl1, Mmaa, Golga5, Sharpin, Maf1, Pabpn1, Sipa1l2, Abhd10, Slain2, Copz1, Snx12,
Hacl2, Ubac2, Cep120, Sfi1, Hk1, Glrx3, Trmt2a, Ranbp1, Ttyh3, Brd7, Patj, Rpp40, Slc20a1, Mtmr10, Oxa1l, Hspe1, Hspd1, Hmgn1, Atp5f1e, Lbr, Plekha8, Gpd1l, Prr3, Gnl1, Tmem260,
Rcc2, Msi2, Dcun1d4, Mxi1, Gorasp2, Zfp451, Slc48a1, Rnaseh2b, Ankrd40, Cdk17, Sun2, Nudt9, Cbln1, Comtd1, Agpat3, Oma1, G2e3, Rnf111, Zfp69, Poglut3, Ube2q1, Zfp41, Sh3gl3, Snx4, Lzts2,
Mis12, Derl2, Nopchap1, Wdr41, Kcnab2, Arrb1, Igdcc4, Gm51425, Dcaf15, Pou2f1, Slc39a3, Adss, Ccdc88a, Sfr1, Ube2n, Sfxn2, Arl3, Apba1, Bag6, Cenpu, Wtap, Tom1, Utp3, Dedd, Cbfa2t2,
Ube2g1, Rundc3b, Rmi1, Hnrnpk, Hsph1, Eno1, Nme1, Rab12, Tmem205, Letmd1, Ccdc159, Edem3, Eif4b, Mettl23, Nbeal1, Rxylt1, Prxl2c, Arhgap29, Zswim5, Hnrnpd, Mtif2, BC004004, Dync1li2, Nfe2l1, Rcc1,
Mzt1, Bora, Exd2, Gtf2i, Mtrex, Kmt2c, Dhx29, Neu3, Stag1, Ncam1, Mlycd, Mgll, Kif11, Dgkz, Arfgef1, Dagla, Atl3, Zswim8, Rcbtb2, Spg7, Zfp786, Zfp146, Txnl4b, Dhx38, Vamp9,
Cdkn2aip, Tigd2, Def8, Marchf8, Cutc, Cox15, Abcc5, Sgsm3, Rnf139, Mtres1, Zfp318, Ints10, Rpl27, Hmgcs1, Naa30, Atosa, Lrp12, Sp1, Sars1, Erc2, Cox20, Lmln, Brpf1, Tlk2, Ogfrl1,
Ntmt1, Arhgef1, Abhd17b, 1110059E24Rik, Zfp148, Zfp623, Erc1, Smco4, N4bp2, Tcea1, Mrpl21, Med23, Ighmbp2, Hjurp, A730008H23Rik, Abcd4, Ccdc142, Cluh, Phf13, Adnp, Cltc, Fdx1, Prickle1, Cyren, Zbtb18,
Trp53rkb, Asf1a, Raph1, Mybl1, Dixdc1, Gnai1, Dennd6b, Zfp787, Acot4, Lzts3, Cdc42bpb, Rhog, Tada1, Ube2j2, Spice1, Prmt7, Zfp433, Gm32687, Vdac2, Sbf1, Apbb2, Usp37, Cnot9, Mreg, Znrf1,
Dhrs13, Lrrc42, Ift25, Agps, Nectin1, Arhgdia, Zfp661, Phf14, Coxfa4, Zbtb22, H3c15, H3c14, Smu1, Ptprm, Ssbp2, Ciz1, Tdp2, Arfip1, Acot13, Lap3, Tpm1, Serac1, Gtf2h5, Gfod1, B3galnt2,
Guf1, Cmip, Slc35a1, Actr3, Gtf2e2, Clcn4, Rfx1, Pcmtd1, Zfp3, Galnt11, Ero1a, Zfp1, Med6, Bcl7c, Cnot1, Rnf145, Msl2, Mtch1, Kmt5c, Canx, Phyhipl, Ankrd39, 9430038I01Rik, Limk2, Zcchc2,
Itprid2, Tfb2m, Cnst, Tet2, Naglu, Ints13, Fgfr1op2, Shld2, Glud1, Tpmt, Kdm1b, Gramd4, Lypd6, Fbxl4, Nckap1, Cetn3, Afg3l2, Snx14, Otud4, Stk10, Tmtc4, Gapvd1, Edem1, Nadk2, Usp4,
Siva1, Asah1, Rps20, Zfp119a, Scaf11, Hbp1, Nsfl1c, Rbis, Birc6, Mrpl44, Gphn, Armc8, Pigc, 4930558K02Rik, Dcaf10, Tle5, Got2, Aco1, Prdm4, Golga7, H2az2, Zfp341, Myh10, Cnnm1, Sorbs1,
Slc30a4, Fbrs, Tox4, Rab2b, Derl1, Fzr1, Ivns1abp, Hnrnpl, Fmnl2, Ephb1, Amz2, Trir, Morf4l2, Ddost, Cyp20a1, Mrps5, Etnk1, Ankhd1, Atp5f1b, Usp22, Tdg, Crebzf, Angel2, Fbxo3, 4931422A03Rik,
Tmem121b, Tram1, Cep135, Hmgb2, Mbd3, Gatad2a, Nubp1, Tspan14, Zfp668, Slc25a25, Zfyve28, Hint3, Cfap99, Vta1, Tbc1d5, Aurkaip1, Zcwpw1, Mepce, Zkscan2, Bltp2, Kbtbd3, Aasdhppt, Nr2c1, Glul, Cox5b,
Atg2a, Zfand5, Tcf12, Ube2d1, Adprh, Ggh, Rabgap1, Dpy19l4, Sgms1, Fam13b, Pdlim7, Cracdl, Stard6, Lzts1, Itga5, 4930503L19Rik, Hhat, Thap1, Mis18bp1, Asxl1, Ipo8, Abca3, Appl2, Fam20b, Timmdc1,
Mfsd8, Akap7, Fbh1, Ankrd16, Arhgef11, Pbld2, Hnrnph3, Nuf2, Creld2, Alg12, Akirin2, Xylb, Atp5mc1, Cenatac, Sacm1l, Dclk2, Unc50, Tcf3, Coa5, Nt5dc3, Map3k4, Cenpb, Scd4, Rps3a1, Syngr1,
Man2a2, Mrpl34, Elmo2, Abhd8, Pard3, Baz1b, Phospho1, Mrpl45, Carmil3, Abca17, Srrd, Hps4, Atp1b3, Crocc, Rwdd1, Hmgxb3, Cdc73, Dhodh, Rdx, Uqcc5, Zfp868, Npc1, Ugcg, Erg, Acp6,
Usp53, Ap1b1, Ncbp3, Trp53rka, Rmp64, Ndufs8, Kdm2b, Igf1r, H2ac19, H2ac18, Timm13, Fchsd2, Cbl, Atp6v1h, Resf1, Ptar1, 2310009B15Rik, Trabd, Ppdpf, Nudt3, Tmem120b, Pisd, Zfp687, Seh1l, Dph6,
Usp32, Tinf2, Zmym5, Tsen15, Rbm27, Orai1, St7, Pdk1, Limd2, Rnf170, Rnf115, Polr3c, Lrr1, Hook3, Cyb5r4, Cox8a, Zeb1, Erdr1x, Zcchc3, 6820408C15Rik, Ubp1, Hectd2, Bola3, Rbm4b, Rdh14,
Zfp398, Gsr, Ppp2r3a, Appl1, Mcur1, Rabl2, Hlcs, Ankrd37, Stip1, Prpf40b, Chrac1, Pla2g6, Pcm1, Pdss1, Tdrd7, E2f2, Camta1, Armh3, Wdr7, Tex264, Ring1, Pcdh9, Elovl4, Kansl1l, Snx19,
Mettl4, Slc25a28, Dvl3, Wdsub1, Rwdd3, Ggcx, Atp2b2, Dynlt2b, Ctbp1, Khdrbs2, Usp42, Picalm, Adam22, Tma7, Mmadhc, Ccdc51, Cbfa2t3, Kmt2b, Lats2, Serpini1, Pdcd10, Dgke, Atxn7l2, Enah, Tex14,
Dynlt2a2, Dynlt2a3, Nhsl3, Mief1, Ap2a1, Neo1, Stat1, Cdk5, Uhrf1, Slc7a1, Acot6, Zbtb44, Anapc5, Pals2, Fyco1, Ythdf3, Tfg, Mbd1, Gnaq, Zfp316, Tnfrsf11a, Mia2, Trim3, Cyth2, Zbtb26,
Fam171a1, Tpgs2, AW554918, Rcor3, Hspa9, Ift88, Snx7, Rbpj, Ergic3, 6430550D23Rik, Synm, Ptp4a3, Hcfc2, 2300009A05Rik, Smim8, Vgll4, Vdac3, Rfk, Immt, Sec31a, Retreg1, Gnpda1, Ccna2, Zbtb9, Arf4,
Suox, Lims1, Hip1, Hibch, Setx, Lcorl, Azin1, Cnot11, Trim44, Akirin1, Rmnd1, Mtg1, Dcph1, Tfcp2, Sdhaf3, Npat, Atm, Tmbim4, Ndufs1, Mex3b, Hipk1, Top6bl, Eef1b2, 1700016H13Rik, AW549877,
Ist1, Zmym2, Rad51ap2, Kbtbd11, St3gal3, Klhdc1, Tbl2, Adk, Rnf38, Aph1b, Vars1, D17H6S56E-5, Cog3, Mob4, Kpnb1, Ifnar1, Zfp128, Tcte3, Mnat1, Bms1, Trim9, Sik2, Dennd4b, Kdm1a, Bnip2,
Hyls1, Fam117b, Dhx8, Dnm2, Sbk1, Pip4k2a, Map3k3, Zfp335, Pemt, Hadhb, Hadha, Htra2, Gna11, Acot7, Sestd1, Shmt1, Tmem60, Phtf2, Vps37d, Susd6, Wdr53, Smc6, Gen1, Fbxo45, Nab1,
Tm9sf3, Slc35f5, Fbxo6, Eif2ak3, Dtx1, Malt1, Elk1, Ubald1, Etv6, Homer1, Setmar, Prkn, Pacrg, Mtpap, Abhd18, Reep6, Pcsk4, Abcc10, Specc1l, Socs5, Wdr1, Sh3glb1, Chst8, Tmem222, Ric8b,
Hagh, Fahd1, Pradc1, Cct7, Ccdc50, Ankef1, Tmem248, Ddx20, Ccnl1, Gpcpd1, Xbp1, Nup210, Ube2d2a, Smim13, Qtman, Ap5s1, Thap4, Mphosph10, Mcee, Atg4b, Suco, Ogdh, Noxo1, Gfer, Atg10,
Slc25a32, Nub1, Dcaf13, Arhgap26, Ipo7, Cep43, Rnf214, Polg, Pcsk7, Slc35b2, Uspl1, Rdm1, Bin1, Dcp1b, Eloa, Exosc4, Zfp281, St8sia5, Pigm, Baiap2, Zfp280d, Ube2d3, Rev1, Ppp1r12a, Nr1d2,
Cisd3, Zbtb40, Ippk, Vps29, Twsg1, Rad9b, Gadd45a, Commd1, Ccdc57, Ppp1r15b, Herpud2, Taco1, Trappc8, Rbck1, Ermardl2, Dcp1a, Usp6nl, Cipc, Slc33a1, Phb2, Ndufv1, Emg1, Iqgap1, Atp9a, Arl8a,
Zfp959, Ubiad1, Ddi2, Atxn2l, Llph, Clptm1l, Gspt1, Cs, Mrpl30, Mitd1, Lrch4, Ggct, Siral2, Zfp365, Rmnd5a, Mrps33, Adamts20, Trim59, Ube2z, Top1, Vps36, Spire2, Gclm, Tepsin, Ndufaf8,
Gnptab, Tacc1, Slc37a2, Cep70, Cep164, Zfp143, Kif21b, Zdhhc5, Spcs3, Sav1, Selenof, Megf8, Hs2st1, Scoc, Fbrsl1, Dut, Cdc16, Sgsm2, 4921504E06Rik, Slc30a9, Pald1, Tm7sf3, Rpl15, Nkiras1, Ermard,
Ttc14, Skp1, Esyt2, Caprin1, Cadm2, Sirt3, Rbm39, Psmd13, Med14, Dusp22, Ngdn, Ttc41, Tmem108, Med13, Hsp90b1, Rbm26, Miso1, Fgd4, D16Ertd472e, Acsf3, Zgpat, Mbd2, Jak2, Arfrp1, Zc3h6,
Mad2l1, Bsdc1, Nf2, Mapkbp1, Ing2, Acss2, Tsn, Phf7, Ldlrad3, Cyrib, Bap1, Ttc32, Strn3, Eogt, Atp5mc2, Tgfbr3, Snrpd1, Stt3a, Kdm2a, Higd1a, Mpped2, Fdft1, Zfp715, Srfbp1, Phc2
